Organism: Saccharomyces cerevisiae S288C
Source: Saccharomyces Genome Database phenotype annotations

Genes whose perturbation gives this phenotype (3):
- RAD1 (ssDNA endodeoxyribonuclease RAD1): null, classical genetics, addition of 0.1% caffeine markedly reduced ozone-survival PMID:6387392
- RAD52 (recombinase RAD52): null, classical genetics PMID:6387392
- RAD6 (E2 ubiquitin-conjugating protein RAD6): null, classical genetics, addition of 0.1% caffeine markedly reduced ozone-survival PMID:6387392

Phenotype: oxidative stress resistance: decreased (ozone)
Parent terms: is a oxidative stress resistance: decreased
